DACH2 (dachshund family transcription factor 2)
Homo sapiens, ChEA3, Enrichr query co-occurrence library

Content: the 300 genes that most often appear with the factor in gene lists submitted for enrichment analysis

Co-occurring genes (299):
CADPS2, CNTNAP2, NRXN1, ARHGEF7, CDH19, ADGRV1, LHFPL3, CACNA1A, CTNNA2, NEGR1, ROBO2, LPAR1, SERPINB8, TSHZ2, DCLK1, OPCML, CHD6, MPP2, DDR2, ESRRG, FZD9, LRRTM4, NELL2, RUNX1T1, HOOK1,
DCX, TENM1, NMNAT2, ELAVL2, DLEC1, GPM6A, CSMD3, NPTX2, TENM4, GRIK5, VAT1L, DMD, DACH1, ZCCHC12, TMEM47, PLPPR3, SYT1, DGKB, ADGRL3, CTNND2, ERBB4, GABRB3, PTPRN2, METAP2, NCKAP5,
SEMA6D, ANKS1B, FMN2, PCDHB16, GAP43, ADGRB3, LRP1B, GPR158, SLC8A1, PCDH8, PTP4A3, GPC3, SLIT2, RBFOX1, CHGA, CACNA2D3, TRPM3, SYT4, CNTN1, RELN, PCDH19, MGAT4C, DYNC1I1, FGF13, NELL1,
NKAIN2, GRIA2, ERC2, UNC5D, TLL1, NAV3, DLGAP1, PCDH11X, CHRDL1, GPM6B, ZIC3, DPP10, CADPS, TRHDE, RTN1, SNAP25, RALYL, EPHA5, PTPRU, DPP6, PPM1E, AMPH, HDAC9, NRCAM, NLGN1,
REPS2, SCN3A, PTPRZ1, PCDH9, FGF12, HMCN1, CACNA2D1, EPHA3, PDE10A, SCN2A, PCSK1, COL11A1, PCLO, HS6ST3, DNER, LMO3, SPOCK3, GPC4, XK, THSD7A, DCC, SOX6, CADM1, CAMK2B, NRXN3,
ST6GALNAC5, CHEK2, LGALS12, ADCY1, LONRF2, HTR2C, TMEFF2, PLCB1, BMPR1B, SH3GL2, PTPRD, TMEM132D, SLITRK2, UNC5C, TINAGL1, DPYSL2, RAB3C, ANO3, DDX11, PTPRT, LRRC4C, CDH18, LRIG1, GRIA3, CNTN5,
LAMA2, MYT1L, CADM2, CELF4, CSRNP3, STMN2, JAKMIP1, PDZRN3, IGSF1, GNG4, ATP8A2, KCNK2, PCDH15, EGR1, PKIA, FAT3, LSAMP, CRMP1, TSPAN7, EBF1, KIF5C, SDK1, AURKB, UNC80, INSM1,
GRID2, LPL, NEXMIF, NEFM, IGSF11, NCOA3, BDNF, KIRREL3, ZMAT4, GNG2, POLR2D, SORCS1, KIT, BMPER, KCNT2, NBEA, MECOM, KCNQ5, RPRM, VSIG2, FRMPD4, ACSL6, CDH12, PRKG1, PRDM16,
HS6ST2, ASIC2, LRRC7, FSTL5, DLGAP2, NTRK2, SULF1, ANK2, CUX2, PPP2R2B, SEMA5A, PAX6, AFF2, PCDHA@, KCND2, CACNA1C, ANGPT1, ENPP2, NCAM2, SORCS3, SUSD4, IGFBP5, GALNT13, CD36, RARB,
ROBO1, SPHKAP, TOX, SCN3B, VSNL1, NOVA1, GRIN2A, ST18, S100G, RNF128, EDIL3, ONECUT2, FANCA, THSD7B, HEY1, KCNIP4, KLHL13, PPFIA2, CHRM3, CELSR1, RCAN2, SFRP2, NPNT, FUT9, GALNTL6,
CNTN4, SLC17A6, ANK1, CLSTN2, ALDH1A2, TENM2, NCALD, RGS7, KCNH1, CELF2, VAV3, PXDN, MN1, RYR2, CTNNA3, FOS, PRUNE2, ACVR1C, SEMA3A, TAC1, CDH8, ABTB3, GABRA5, TOX3, WIF1,
RIPOR2, KHDRBS2, ADGRG2, KCNMA1, ALCAM, AK5, PCDH18, CXXC1, DLK1, FGF14, NOL4, CACNA1B, SLC24A3, CRABP1, IL1RAPL1, ARHGAP6, CNKSR2, MEF2C, NPPC, RGS4, SEMA3C, FABP7, VCAN, PPP1R1A
